Organism: Homo sapiens
Source: Gene Ontology annotations
Aspect: biological process
Evidence codes: IBA biological aspect of ancestor; IDA direct assay; IEA electronic annotation; IGI genetic interaction; IMP mutant phenotype; ISS sequence or structural similarity; NAS non-traceable author statement

Genes annotated directly (12):
- ACOX1 (acyl-CoA oxidase 1): involved in, IGI with UniProtKB:Q9R0H0 (has output arachidonic acid) PMID:20195242; IGI with UniProtKB:Q9R0H0 (has output all-cis-docosa-4,7,10,13,16,19-hexaenoic acid; has output arachidonic acid) PMID:20195242; IGI with UniProtKB:Q9R0H0 (has output all-cis-docosa-4,7,10,13,16,19-hexaenoic acid; has output (15Z)-tetracosenoic acid) PMID:20195242; IMP PMID:7876265
- ACSM1 (acyl-CoA synthetase medium chain family member 1): involved in, NAS PMID:11470804
- ADIPOQ (adiponectin, C1Q and collagen domain containing): involved in, ISS
- ADIPOR1 (adiponectin receptor 1): involved in, IDA PMID:12802337
- ADIPOR2 (adiponectin receptor 2): involved in, ISS PMID:12802337
- ALOX12 (arachidonate 12-lipoxygenase, 12S type): involved in, IMP PMID:15111312; IDA PMID:17493578; IDA PMID:18311922; IDA PMID:22984144; 4 more
- ALOX15 (arachidonate 15-lipoxygenase): involved in, ISS
- C1QTNF9 (C1q and TNF related 9): involved in, IBA
- C1QTNF9B (C1q and TNF related 9B): involved in, IBA
- CYP4B1 (cytochrome P450 family 4 subfamily B member 1): involved in, ISS; IEA
- HAO2 (hydroxyacid oxidase 2): involved in, IDA PMID:10777549; IEA
- PPARGC1A (PPARG coactivator 1 alpha): involved in, NAS PMID:11854298

Genes annotated directly: involved in, IEA (8):
ACACB CYGB GCDH HAO1 MLYCD POR PPARD SCP2

Further genes annotated to more specific terms (58):
ABCD1, ABCD2, ABCD3, ABCD4, ACAA1, ACAA2, ACAD10, ACAD11, ACADL, ACADM, ACADS, ACADVL, ACAT1, ACOT8, ACOX2, ACOX3, ACOXL, ADH4, ADH5, ADH7, AMACR, AUH, BDH2, CPT1A, CPT1B,
CPT2, CRAT, CROT, CYP4F2, CYP4F3, CYP4V2, DECR1, DECR2, ECH1, ECHDC1, ECHDC2, ECHS1, ECI1, ECI2, EHHADH, ETFA, ETFB, ETFDH, HACL1, HACL2, HADH, HADHA, HADHB, HSD17B10, HSD17B4,
IVD, MCAT, MTLN, PEX13, PEX2, PHYH, SLC25A17, SLC27A2

GO term: fatty acid oxidation
The removal of one or more electrons from a fatty acid, with or without the concomitant removal of a proton or protons, by reaction with an electron-accepting substance, by addition of oxygen or by removal of hydrogen.
Identifier: GO:0019395
Parent terms: is a fatty acid metabolic process; is a lipid oxidation
Child terms with annotated genes: fatty acid alpha-oxidation (7); fatty acid beta-oxidation (53); fatty acid omega-oxidation (6)
